# kidney angiomyolipoma

Organism: Homo sapiens
Source: Alliance of Genome Resources disease annotations
Evidence codes: IMP mutant phenotype

Associated genes (1):
- MTOR (mechanistic target of rapamycin kinase): implicated, IMP PMID:23054313

Identifier: DOID:8411
Synonyms: angiomyolipoma of kidney; renal angiomyolipoma
Parent terms: is a kidney benign neoplasm; is a angiomyolipoma
